# phosphatidylinositol-4,5-bisphosphate binding (GO:0005546)

Organism: Caenorhabditis elegans
Source: WormEnrichr library GO Molecular Function GeneRIF Predicted zscore
Set type: genes predicted for the term from their co-expression with genes already linked to it

Genes (200):
abt-4, abts-3, AC3.5, ace-2, acy-3, adt-2, alp-1, ampd-1, atn-1, azin-1, B0303.11, bar-1, bcat-1, bli-3, C14H10.3, C18B2.5, C23H3.2, C26D10.6, C33D9.3, C34F6.10, C44H9.5, cah-3, camt-1, catp-7, cccp-1,
ceh-18, cest-26, clh-1, clp-4, cpna-1, cpna-2, cpz-2, csq-1, ctsa-2, daf-12, dapk-1, dct-6, dec-7, dlk-1, dnbp-1, drh-2, eat-17, eat-6, egl-10, egl-4, egl-8, F07A11.4, F13D2.1, F22E12.1, F28C1.3,
F32B5.6, F32B5.7, F41C3.2, F46G10.2, F46H5.7, F47G3.1, F55H12.3, F56D5.6, fard-1, fbl-1, fig-1, fozi-1, fshr-1, gcy-12, gcy-28, gei-1, glt-1, gon-1, H03A11.2, H10D12.2, H11E01.3, haf-4, haf-9, hif-1, him-4,
hir-1, hpo-34, hrg-11.3, hum-5, hum-8, hxk-2, ifb-1, ifb-2, ifo-1, ipgm-1, ipla-7, irg-7, itr-1, itx-1, K02D10.1, K02F3.2, kcc-1, kcc-2, ketn-1, kin-1, kin-2, klf-1, klp-4, kola-2, kola-5,
lev-10, lev-11, lfe-2, lfi-1, lim-9, M04C3.1, maph-1.1, math-26, math-3, mbl-1, mca-3, mgl-2, mlk-1, mop-25.1, mpz-1, mrp-1, msi-1, mth-1, ncr-1, ncs-2, ncx-1, ncx-2, nep-17, nep-2, nep-22,
nhl-1, nhr-27, nhr-5, nhx-8, nkb-1, nkb-3, nrfl-1, ogdh-1, par-1, pcp-1, pcp-3, pde-4, pde-6, pept-3, pes-7, pgp-3, plc-1, plc-2, pmp-4, pod-2, prdh-1, prk-1, ptr-13, ptr-14, ptr-21,
ptr-8, pxn-1, R07E3.1, R09H10.5, rbc-1, rig-6, rskn-2, saeg-1, scav-1, slo-2, sma-10, sma-4, smp-2, spig-11, srap-1, strt-10, T02C5.1, T12D8.9, T19D12.6, T21C9.6, T23F2.2, tax-6, tdo-2, tep-1, tom-1,
tps-1, trak-1, tub-2, tyr-6, unc-13, unc-22, unc-53, unc-68, unc-82, unk-1, vab-19, vha-11, vha-6, wdr-62, xdh-1, Y102A11A.3, Y105C5A.15, Y16B4A.2, Y43C5A.2, Y47G6A.5, Y54F10AM.8, Y70G10A.3, ZK121.2, ZK470.2, zyx-1
